Organism: Homo sapiens
Source: Gene Ontology annotations
Aspect: biological process
Evidence codes: IDA direct assay; IGI genetic interaction; IMP mutant phenotype; ISS sequence or structural similarity

Genes annotated directly (5):
- CORO1C (coronin 1C): involved in, IGI with PTK2 (occurs in intestinal epithelial cell) PMID:19913511
- PDPN (podoplanin): involved in, ISS
- PKP2 (plakophilin 2): involved in, IMP PMID:23884246
- PTK2 (protein tyrosine kinase 2): involved in, IGI with CORO1C (occurs in intestinal epithelial cell) PMID:19913511
- WASHC2C (WASH complex subunit 2C): involved in, IDA PMID:22070227

Further genes annotated to more specific terms (53):
- ABL1 (ABL proto-oncogene 1, non-receptor tyrosine kinase)
- ACTN4 (actinin alpha 4)
- AP1AR (adaptor related protein complex 1 associated regulatory protein)
- APOA1 (apolipoprotein A1)
- ARHGEF7 (Rho guanine nucleotide exchange factor 7)
- C1QBP (complement C1q binding protein)
- CALR (calreticulin)
- CARMIL1 (capping protein regulator and myosin 1 linker 1)
- CASS4 (Cas scaffold protein family member 4)
- CDC42 (cell division cycle 42)
- CIB1 (calcium and integrin binding 1)
- CRK (CRK proto-oncogene, adaptor protein)
- CRKL (CRK like proto-oncogene, adaptor protein)
- CSPG5 (chondroitin sulfate proteoglycan 5)
- DAB2 (DAB adaptor protein 2)
- DMTN (dematin actin binding protein)
- DOCK1 (dedicator of cytokinesis 1)
- DOCK5 (dedicator of cytokinesis 5)
- EFNA5 (ephrin A5)
- FBLN1 (fibulin 1)
- FERMT2 (FERM domain containing kindlin 2)
- FGA (fibrinogen alpha chain)
- FGB (fibrinogen beta chain)
- FGG (fibrinogen gamma chain)
- FLNA (filamin A)
- GBP1 (guanylate binding protein 1)
- GSK3A (glycogen synthase kinase 3 alpha)
- GSK3B (glycogen synthase kinase 3 beta)
- HAS2 (hyaluronan synthase 2)
- HPSE (heparanase)
- HTN1 (histatin 1)
- ILK (integrin linked kinase)
- ITGB1BP1 (integrin subunit beta 1 binding protein 1)
- KANK1 (KN motif and ankyrin repeat domains 1)
- MDK (midkine)
- MELTF (melanotransferrin)
- MYADM (myeloid associated differentiation marker)
- MYOC (myocilin)
- NEDD9 (neural precursor cell expressed, developmentally down-regulated 9)
- NRP1 (neuropilin 1)
- OLFM4 (olfactomedin 4)
- P4HB (prolyl 4-hydroxylase subunit beta)
- POSTN (periostin)
- RAC1 (Rac family small GTPase 1)
- RAC3 (Rac family small GTPase 3)
- RCC2 (regulator of chromosome condensation 2)
- RREB1 (ras responsive element binding protein 1)
- S100A10 (S100 calcium binding protein A10)
- SPRY4 (sprouty RTK signaling antagonist 4)
- TACSTD2 (tumor associated calcium signal transducer 2)
- TESK1 (testis associated actin remodelling kinase 1)
- TRIOBP (TRIO and F-actin binding protein)
- UNC13D (unc-13 homolog D)

GO term: regulation of substrate adhesion-dependent cell spreading
Any process that modulates the frequency, rate or extent of substrate adhesion-dependent cell spreading.
Identifier: GO:1900024
Synonyms: regulation of cell spreading during cell substrate adhesion; regulation of substrate adhesion dependent cell spreading
Parent terms: is a regulation of cell-substrate adhesion
Regulates: regulates substrate adhesion-dependent cell spreading
Child terms with annotated genes: negative regulation of substrate adhesion-dependent cell spreading (14); positive regulation of substrate adhesion-dependent cell spreading (40)
